Organism: Caenorhabditis elegans
Source: Alliance of Genome Resources curated wild-type expression

Genes expressed here (3):
- egl-18 (Putative transcription factor egl-18): (Nematoda Life Stage, in situ reporter) PMID:11532911
- elt-6 (Transcription factor elt-6): (Nematoda Life Stage, in situ reporter) PMID:11532911
- hlh-2 (Helix-loop-helix protein hlh-2): (Nematoda Life Stage, immunohistochemistry) PMID:9187144

Structure: ABarpaaaa
embryonic cell
Identifier: WBbt:0006640
Parent terms: is a embryonic cell
